# Tusc2

Organism: Mus musculus
Source: miEAA, NPInter mature

microRNAs (2):
mmu-miR-187-3p mmu-miR-3474
